Organism: Canis lupus familiaris
Source: Gene Ontology annotations
Aspect: biological process
Evidence codes: IEA electronic annotation

Genes annotated directly (3):
- GRSF1 (G-rich RNA sequence binding factor 1): involved in, IEA
- PNPT1 (polyribonucleotide nucleotidyltransferase 1): involved in, IEA
- SUPV3L1 (Suv3 like RNA helicase): involved in, IEA

GO term: positive regulation of mitochondrial RNA catabolic process
Any process that activates or increases the frequency, rate or extent of the chemical reactions and pathways involving catabolism in the mitochondrion of RNA transcribed from the mitochondrial genome.
Identifier: GO:0000962
Parent terms: is a regulation of mitochondrial RNA catabolic process; is a positive regulation of catabolic process; is a positive regulation of RNA metabolic process
Regulates: positively regulates mitochondrial RNA catabolic process
